Organism: Homo sapiens
Source: miEAA, miRTarBase mature

microRNAs (2):
- hsa-miR-1-3p
- hsa-miR-155-5p

microRNA set: DPP7
